Warburton Anyane Yeboa syndrome
Homo sapiens, DisGeNET, curated associations

UMLS: C2931286
Class: Disease or Syndrome

Associated genes (5):
- BUB1 (BUB1 mitotic checkpoint serine/threonine kinase): score 0.30; ORPHANET; 1 papers
- BUB1B (BUB1 mitotic checkpoint serine/threonine kinase B): score 0.30; ORPHANET; 1 papers
- BUB3 (BUB3 mitotic checkpoint protein): score 0.30; ORPHANET; 1 papers
- TRIP13 (thyroid hormone receptor interactor 13): score 0.30; ORPHANET; 1 papers
- CEP57 (centrosomal protein 57): score 0.30; ORPHANET; 2 papers
